Set: PFEIFFER
Species: Homo sapiens
Database: Harmonizome dataset CCLE Cell Line Gene Mutation Profiles
Description: disease: diffuse large cell non-Hodgkins lymphoma (B lymphocyte primary) (Cell Line Ontology, CLO_0008423)
Set type: cell line
Association: gene-cell line associations by mutation of gene in cell line
Measurement: gene mutation by hybrid capture sequencing

Genes (80):
ACACA ADAM17 ADAM28 ADGRG4 AKAP12 APC ARAF ARHGAP29 ASPH ATM BCL2L11 BCR CAMK2B CDH2 CDK11B CEP43 CIITA CLTCL1 CREB3L2 CREBBP CRP CSMD3 CYLD DACH1 DDB2
DNAH8 EDN1 EIF4E EP300 EPHA6 FBLN5 FLT4 FN1 GRIA3 GRK1 GUCY2C HIF1A HNF1A HSP90B1 ILK ITPR2 KLK7 MAML3 MAP3K1 MAP3K14 MAPKAPK3 MLLT3 NCAM1 NCOA3 NEK3
NFIA NPM1 NR1H2 NSD1 NSD2 NUP214 PDGFB PGR PIK3C2G PLAG1 PRKDC PTK2 PXDN RAD21 RBPJ RECQL4 REL RPS6KL1 SIRT1 SOCS3 STAT3 SYK TEC TLK1 TMEM123
TRPS1 TTN VEGFC VPS13B ZNF497
